# L-ribulose-phosphate 4-epimerase activity

Organism: Escherichia coli K-12
Source: Gene Ontology annotations
Aspect: molecular function
Evidence codes: EXP inferred from experiment; IBA biological aspect of ancestor; IDA direct assay; IEA electronic annotation

Catalysis of the reaction: L-ribulose 5-phosphate = D-xylulose 5-phosphate.

Genes annotated directly (3):
- ulaF (L-ribulose-5-phosphate 4-epimerase UlaF): enables, IDA PMID:11741871; IEA; IBA
- araD (L-ribulose-5-phosphate 4-epimerase AraD): enables, EXP PMID:10769138; EXP PMID:10769139; IDA PMID:11732896; EXP PMID:4879898; 3 more
- sgbE (L-ribulose-5-phosphate 4-epimerase SgbE): enables, IDA PMID:10913097; IDA PMID:11741871; IEA; IBA

Identifier: GO:0008742
Parent terms: is a racemase and epimerase activity, acting on carbohydrates and derivatives
